# Renal hypouricemia

Organism: Homo sapiens
Source: Enrichr library Rare Diseases AutoRIF ARCHS4 Predictions
Set type: genes associated with a disease
Resource: https://amp.pharm.mssm.edu/geneshot/

Genes (200):
FGB, ANG, XPNPEP2, SHMT1, NR1H4, NAT8, GBA3, CRYL1, CFI, C4BPA, MTND4P20, TMEM82, FGG, F11, SERPINC1, C8A, ECHDC2, ALDH4A1, SLC17A1, PLG, UGT2A3, TGOLN2, ITIH1, POR, FGL1,
SEC16B, GATM, CLCNKA, PKHD1, CYP8B1, KHK, HNF4A, CLCNKB, APOC3, UGT2B10, RAP1GAP, ACSM2A, ACSM2B, CPB2, EPHX2, CYS1, RBP5, HPD, CYP4F12, SLC12A1, CYP2C18, EPS8L2, PRAP1, ORM2, SLC28A1,
RP11-400G3.5, CYP2J2, RNF128, GSTA1, RP11-407N17.3, C1orf115, ALDOB, TMT1A, MST1L, GLYCTK, SLC13A2, HRG, SEMA4G, MAOA, SELENOP, INHBC, TMEM72, ACE2, FGA, SERPINA1, SLC6A19, CES2, PCK1, HPX, NAT2,
G6PC1, ACSM5, GLYATL1, SLC5A9, MST1, MAOB, A1CF, SMLR1, AGXT2, BHMT, HGD, HSD17B6, ITIH2, SLC23A1, ABCG5, C5, HPN, TM4SF5, AKR1C4, CYP2C9, GJB1, F13B, SERPINA4, BAAT, ENTPD5,
AADAC, PROC, MLXIPL, SLCO1B1, GLUD1, ITIH3, SLC3A1, C8B, ABCC6, ALDH1L1, CDH16, ENPEP, ANGPTL3, TMEM176A, HPR, AGT, APOH, CYP4A11, FABP1, MBL2, PRODH2, OGDHL, CYP4F2, SLC22A7, NR1I2,
WDR72, UMOD, ITIH4, ACOX2, C2, SLC22A2, AKR7A3, TF, MTTP, SLC22A1, SLC22A8, EGF, APOC4-APOC2, MAT1A, SERPINF2, UGT1A9, PCK2, COBLL1, DPYS, AMBP, F2, SLC2A2, PLA2G12B, CREB3L3, PON1,
C4A, ADH1C, ADH6, SLC17A4, DMGDH, SLC9A3, MOGAT2, C4B, MTARC2, C3, HAO2, SLC39A5, ALB, SLC22A12, DIO1, EHHADH, GLYAT, KNG1, UGT2B7, AQP2, HAO1, TMEM37, ACY1, ABCG8, CFB,
SLC38A3, RP4-608O15.3, AGXT, BHMT2, PBLD, UGT2B4, CLRN3, AFM, VTN, SLC34A1, SERPIND1, FTCD, OTC, KCNJ16, FMO5, GPT, CDHR2, ASGR2, ARG1, EPHX1, CUBN, SLC17A3, UGT1A4, KCNJ1, CYP2D6
